Organism: Homo sapiens
Source: TFLink, small- and large-scale evidence (part 4 of 5)

Targets, continued:
PDXK, PDXP, PDYN, PDZD11, PDZD2, PDZD4, PDZD7, PDZD8, PDZD9, PDZK1, PDZK1IP1, PDZRN3, PDZRN4, PEA15, PEAK1, PEAK3, PEAR1, PEBP1, PEBP4, PECAM1, PECR, PEDS1, PEDS1-UBE2V1, PEF1, PEG10,
PEG3, PELI1, PELI2, PELI3, PELO, PELP1, PEMT, PENK, PEPD, PER1, PER2, PER3, PERCC1, PERM1, PERP, PES1, PET100, PET117, PEX1, PEX10, PEX11A, PEX11B, PEX11G, PEX12, PEX13,
PEX14, PEX16, PEX19, PEX2, PEX26, PEX3, PEX39, PEX5, PEX5L, PEX6, PEX7, PFAS, PFDN1, PFDN2, PFDN4, PFDN5, PFDN6, PFKFB1, PFKFB2, PFKFB3, PFKFB4, PFKL, PFKM, PFKP, PFN1,
PFN2, PFN3, PFN4, PGA3, PGA5, PGAM1, PGAM2, PGAM5, PGAP1, PGAP2, PGAP3, PGAP4, PGAP6, PGBD1, PGBD2, PGBD3, PGBD4, PGBD5, PGC, PGCKA1, PGD, PGF, PGGHG, PGGT1B, PGK1,
PGK2, PGLS, PGLYRP1, PGLYRP2, PGLYRP3, PGLYRP4, PGM1, PGM2, PGM2L1, PGM3, PGP, PGPEP1, PGPEP1L, PGR, PGRMC1, PGRMC2, PGS1, PHACTR1, PHACTR2, PHACTR3, PHACTR4, PHAF1, PHAX, PHB1, PHB2,
PHC1, PHC2, PHC3, PHETA1, PHETA2, PHEX, PHF1, PHF10, PHF11, PHF12, PHF13, PHF14, PHF19, PHF2, PHF20, PHF20L1, PHF21A, PHF21B, PHF23, PHF24, PHF3, PHF5A, PHF6, PHF7, PHF8,
PHGDH, PHGR1, PHIP, PHKA1, PHKA2, PHKB, PHKG1, PHKG2, PHLDA1, PHLDA2, PHLDA3, PHLDB1, PHLDB2, PHLDB3, PHLPP1, PHLPP2, PHOSPHO1, PHOSPHO2, PHOX2A, PHOX2B, PHPT1, PHRF1, PHTF1, PHTF2, PHYH,
PHYHD1, PHYHIP, PHYKPL, PI15, PI16, PI3, PI4K2A, PI4K2B, PI4KA, PI4KB, PIANP, PIAS1, PIAS2, PIAS3, PIAS4, PIBF1, PICALM, PICK1, PID1, PIDD1, PIERCE1, PIERCE2, PIEZO1, PIEZO2, PIF1,
PIGA, PIGB, PIGBOS1, PIGC, PIGF, PIGG, PIGH, PIGK, PIGL, PIGM, PIGN, PIGO, PIGP, PIGQ, PIGR, PIGS, PIGT, PIGU, PIGV, PIGW, PIGX, PIGY, PIGZ, PIH1D1, PIH1D2,
PIK3AP1, PIK3C2A, PIK3C2B, PIK3C2G, PIK3C3, PIK3CA, PIK3CB, PIK3CD, PIK3CG, PIK3IP1, PIK3R1, PIK3R2, PIK3R3, PIK3R4, PIK3R5, PIK3R6, PIKFYVE, PILRA, PILRB, PIM1, PIM2, PIM3, PIMREG, PIN1, PIN4,
PINK1, PINLYP, PINX1, PIP, PIP4K2A, PIP4K2B, PIP4K2C, PIP4P1, PIP4P2, PIP5K1A, PIP5K1B, PIP5K1C, PIP5KL1, PIPOX, PIR, PISD, PITHD1, PITPNA, PITPNB, PITPNC1, PITPNM1, PITPNM2, PITPNM3, PITRM1, PITX1,
PITX2, PITX3, PIWIL2, PIWIL3, PIWIL4, PJA1, PJA2, PJVK, PKD1, PKD1L1, PKD1L2, PKD1L3, PKD2, PKD2L1, PKD2L2, PKDCC, PKHD1, PKHD1L1, PKIA, PKIB, PKIG, PKLR, PKM, PKMYT1, PKN1,
PKN2, PKN3, PKNOX1, PKNOX2, PKP1, PKP2, PKP3, PKP4, PLA1A, PLA2G10, PLA2G12A, PLA2G12B, PLA2G15, PLA2G1B, PLA2G2A, PLA2G2C, PLA2G2D, PLA2G2E, PLA2G4A, PLA2G4B, PLA2G4C, PLA2G4D, PLA2G4E, PLA2G4F, PLA2G5,
PLA2G6, PLA2G7, PLA2R1, PLAA, PLAAT1, PLAAT2, PLAAT3, PLAAT4, PLAAT5, PLAC1, PLAC8, PLAC8L1, PLAC9, PLAG1, PLAGL1, PLAGL2, PLAT, PLAU, PLAUR, PLB1, PLBD1, PLBD2, PLCB1, PLCB2, PLCB3,
PLCB4, PLCD1, PLCD3, PLCD4, PLCG1, PLCG2, PLCH1, PLCH2, PLCL1, PLCL2, PLCXD1, PLCXD2, PLCXD3, PLCZ1, PLD1, PLD2, PLD3, PLD4, PLD5, PLD6, PLEC, PLEK, PLEK2, PLEKHA1, PLEKHA2,
PLEKHA3, PLEKHA4, PLEKHA5, PLEKHA6, PLEKHA7, PLEKHA8, PLEKHB1, PLEKHB2, PLEKHD1, PLEKHF1, PLEKHF2, PLEKHG1, PLEKHG2, PLEKHG3, PLEKHG4, PLEKHG4B, PLEKHG5, PLEKHG6, PLEKHG7, PLEKHH1, PLEKHH2, PLEKHH3, PLEKHJ1, PLEKHM1, PLEKHM2,
PLEKHM3, PLEKHN1, PLEKHO1, PLEKHO2, PLEKHS1, PLG, PLGRKT, PLIN1, PLIN2, PLIN3, PLIN4, PLIN5, PLK1, PLK2, PLK3, PLK4, PLK5, PLLP, PLN, PLOD1, PLOD2, PLOD3, PLP2, PLPBP, PLPP1,
PLPP2, PLPP3, PLPP4, PLPP5, PLPP6, PLPP7, PLPPR2, PLPPR3, PLPPR4, PLPPR5, PLRG1, PLS1, PLS3, PLSCR1, PLSCR2, PLSCR3, PLSCR4, PLTP, PLVAP, PLXDC1, PLXDC2, PLXNA1, PLXNA2, PLXNA3, PLXNA4,
PLXNB1, PLXNB2, PLXNB3, PLXNC1, PLXND1, PM20D1, PM20D2, PMAIP1, PMCH, PMEL, PMEPA1, PMF1, PMFBP1, PML, PMM1, PMM2, PMP2, PMP22, PMPCA, PMPCB, PMS1, PMS2, PMVK, PNCK, PNISR,
PNKD, PNKP, PNLDC1, PNLIPRP1, PNLIPRP2, PNLIPRP3, PNMA1, PNMA2, PNMA8B, PNMA8C, PNMT, PNN, PNO1, PNOC, PNP, PNPLA1, PNPLA2, PNPLA3, PNPLA4, PNPLA5, PNPLA6, PNPLA7, PNPLA8, PNPO, PNPT1,
PNRC1, PNRC2, POC1A, POC1B, POC1B-GALNT4, POC5, PODN, PODNL1, PODXL, PODXL2, POF1B, POFUT1, POFUT2, POFUT3, POFUT4, POGK, POGLUT1, POGLUT2, POGLUT3, POGZ, POLA1, POLA2, POLB, POLD1, POLD2,
POLD3, POLD4, POLDIP2, POLDIP3, POLE, POLE2, POLE3, POLE4, POLG, POLG2, POLH, POLI, POLK, POLL, POLM, POLN, POLQ, POLR1A, POLR1B, POLR1C, POLR1D, POLR1E, POLR1F, POLR1G, POLR1H,
POLR2A, POLR2B, POLR2C, POLR2D, POLR2E, POLR2F, POLR2G, POLR2H, POLR2I, POLR2J, POLR2J2, POLR2J3, POLR2K, POLR2L, POLR2M, POLR3A, POLR3B, POLR3C, POLR3D, POLR3E, POLR3F, POLR3G, POLR3GL, POLR3H, POLR3K,
POLRMT, POM121, POM121C, POM121L12, POM121L2, POMC, POMGNT1, POMGNT2, POMK, POMP, POMT1, POMT2, POMZP3, PON1, PON2, PON3, POP1, POP4, POP5, POP7, POPDC1, POPDC2, POPDC3, POR, PORCN,
POSTN, POT1, POU1F1, POU2AF1, POU2AF2, POU2AF3, POU2F1, POU2F2, POU2F3, POU3F1, POU3F2, POU4F1, POU4F2, POU5F1, POU5F1B, POU6F1, POU6F2, PP2D1, PPA1, PPA2, PPAN, PPARA, PPARD, PPARG, PPARGC1A,
PPARGC1B, PPAT, PPBP, PPCDC, PPCS, PPDPF, PPDPFL, PPEF1, PPEF2, PPFIA1, PPFIA2, PPFIA3, PPFIA4, PPFIBP1, PPFIBP2, PPHLN1, PPIA, PPIB, PPIC, PPID, PPIE, PPIF, PPIG, PPIH, PPIL1,
PPIL2, PPIL3, PPIL4, PPIL6, PPIP5K2, PPM1A, PPM1B, PPM1D, PPM1E, PPM1F, PPM1G, PPM1H, PPM1J, PPM1K, PPM1L, PPM1M, PPM1N, PPME1, PPOX, PPP1CA, PPP1CB, PPP1CC, PPP1R10, PPP1R11, PPP1R12A,
PPP1R12B, PPP1R12C, PPP1R13B, PPP1R13L, PPP1R14A, PPP1R14B, PPP1R14C, PPP1R14D, PPP1R15A, PPP1R15B, PPP1R16A, PPP1R16B, PPP1R17, PPP1R18, PPP1R1A, PPP1R1C, PPP1R2, PPP1R21, PPP1R26, PPP1R27, PPP1R2C, PPP1R35, PPP1R36, PPP1R37, PPP1R3A,
PPP1R3B, PPP1R3C, PPP1R3D, PPP1R3E, PPP1R3F, PPP1R3G, PPP1R42, PPP1R7, PPP1R8, PPP1R9A, PPP1R9B, PPP2CA, PPP2CB, PPP2R1A, PPP2R1B, PPP2R2A, PPP2R2C, PPP2R2D, PPP2R3A, PPP2R3B, PPP2R3C, PPP2R5A, PPP2R5B, PPP2R5C, PPP2R5D,
PPP2R5E, PPP3CA, PPP3CB, PPP3CC, PPP3R1, PPP4C, PPP4R1, PPP4R2, PPP4R3A, PPP4R3B, PPP4R3C, PPP4R4, PPP5C, PPP5D1P, PPP6C, PPP6R1, PPP6R2, PPP6R3, PPRC1, PPT1, PPT2, PPTC7, PPWD1, PQBP1, PRAC1,
PRAC2, PRADC1, PRAF2, PRAG1, PRAM1, PRAME, PRB1, PRB2, PRB4, PRC1, PRCC, PRCD, PRCP, PRDM1, PRDM10, PRDM11, PRDM12, PRDM13, PRDM15, PRDM16, PRDM2, PRDM4, PRDM5, PRDM6, PRDM7,
PRDM8, PRDX1, PRDX2, PRDX3, PRDX4, PRDX5, PRDX6, PREB, PRELID1, PRELID2, PRELID3A, PRELID3B, PRELP, PREP, PREPL, PREX1, PREX2, PRF1, PRG2, PRG3, PRG4, PRH1, PRICKLE1, PRICKLE2, PRICKLE3,
PRICKLE4, PRIM1, PRIM2, PRIMPOL, PRKAA1, PRKAA2, PRKAB1, PRKAB2, PRKACA, PRKACB, PRKACG, PRKAG1, PRKAG2, PRKAG3, PRKAR1A, PRKAR1B, PRKAR2A, PRKAR2B, PRKCA, PRKCB, PRKCD, PRKCE, PRKCG, PRKCH, PRKCI,
PRKCQ, PRKCSH, PRKCZ, PRKD1, PRKD2, PRKD3, PRKDC, PRKG1, PRKN, PRKRA, PRKRIP1, PRKX, PRL, PRLHR, PRLR, PRM1, PRMT1, PRMT2, PRMT2IP, PRMT3, PRMT5, PRMT6, PRMT7, PRMT8, PRMT9,
PRND, PRNP, PRNT, PROB1, PROC, PROCA1, PROCR, PRODH2, PROK1, PROK2, PROKR1, PROM1, PROM2, PRORP, PROS1, PROSER1, PROSER2, PROSER3, PROX1, PROX2, PROZ, PRP4K, PRPF18, PRPF19, PRPF3,
PRPF31, PRPF38A, PRPF38B, PRPF39, PRPF4, PRPF40A, PRPF40B, PRPF6, PRPF8, PRPH, PRPH2, PRPS1, PRPS1L1, PRPS2, PRPSAP1, PRPSAP2, PRR11, PRR12, PRR13, PRR14, PRR14L, PRR15, PRR15L, PRR16, PRR18,
PRR19, PRR20A, PRR20B, PRR20C, PRR20D, PRR20E, PRR23A, PRR23E, PRR25, PRR27, PRR29, PRR3, PRR34, PRR36, PRR4, PRR5, PRR5-ARHGAP8, PRR5L, PRR7, PRR9, PRRC1, PRRC2A, PRRC2B, PRRC2C, PRRG1,
PRRG2, PRRG3, PRRG4, PRRT1, PRRT1B, PRRT2, PRRT3, PRRT4, PRRX1, PRRX2, PRSS1, PRSS12, PRSS16, PRSS2, PRSS21, PRSS22, PRSS23, PRSS27, PRSS3, PRSS33, PRSS35, PRSS36, PRSS37, PRSS38, PRSS41,
PRSS42P, PRSS46P, PRSS48, PRSS51, PRSS53, PRSS54, PRSS55, PRSS56, PRSS57, PRSS8, PRTFDC1, PRTG, PRUNE1, PRUNE2, PRX, PRXL2A, PRXL2B, PRXL2C, PSAP, PSAPL1, PSAT1, PSCA, PSD, PSD2, PSD3,
PSD4, PSEN1, PSEN2, PSENEN, PSIP1, PSKH1, PSKH2, PSMA1, PSMA2, PSMA3, PSMA4, PSMA5, PSMA6, PSMA7, PSMA8, PSMB1, PSMB10, PSMB2, PSMB3, PSMB4, PSMB5, PSMB6, PSMB7, PSMB8, PSMB9,
PSMC1, PSMC2, PSMC3, PSMC3IP, PSMC4, PSMC5, PSMC6, PSMD1, PSMD10, PSMD11, PSMD12, PSMD13, PSMD14, PSMD2, PSMD3, PSMD4, PSMD5, PSMD6, PSMD7, PSMD8, PSMD9, PSME1, PSME2, PSME3, PSME3IP1,
PSME4, PSMF1, PSMG1, PSMG2, PSMG3, PSMG4, PSORS1C1, PSPC1, PSPH, PSRC1, PSTK, PSTPIP1, PSTPIP2, PTAFR, PTAR1, PTBP1, PTBP2, PTBP3, PTCD1, PTCD2, PTCD3, PTCH1, PTCH2, PTCHD1, PTCRA,
PTDSS1, PTDSS2, PTEN, PTER, PTF1A, PTGDR, PTGDR2, PTGDS, PTGER1, PTGER2, PTGER3, PTGER4, PTGES, PTGES2, PTGES3, PTGES3L, PTGFR, PTGFRN, PTGIR, PTGIS, PTGR1, PTGR2, PTGR3, PTGS1, PTGS2,
PTH1R, PTH2, PTH2R, PTHLH, PTK2, PTK2B, PTK6, PTK7, PTMA, PTMS, PTOV1, PTP4A1, PTP4A2, PTP4A3, PTPA, PTPDC1, PTPMT1, PTPN1, PTPN11, PTPN12, PTPN13, PTPN14, PTPN18, PTPN2, PTPN20,
PTPN21, PTPN22, PTPN23, PTPN3, PTPN4, PTPN5, PTPN6, PTPN7, PTPN9, PTPRA, PTPRB, PTPRC, PTPRCAP, PTPRD, PTPRE, PTPRF, PTPRG, PTPRH, PTPRJ, PTPRK, PTPRM, PTPRN, PTPRN2, PTPRO, PTPRQ,
PTPRR, PTPRS, PTPRT, PTPRU, PTPRZ1, PTRH1, PTRH2, PTRHD1, PTS, PTTG1, PTTG1IP, PTTG2, PTX3, PUDP, PUF60, PUM1, PUM2, PUM3, PURA, PURB, PURG, PUS1, PUS10, PUS3, PUS7,
PUS7L, PUSL1, PVALB, PVALEF, PVR, PVRIG, PWP1, PWP2, PWWP2A, PWWP2B, PWWP3A, PXDC1, PXDN, PXDNL, PXK, PXMP2, PXMP4, PXN, PXT1, PXYLP1, PYCARD, PYCR1, PYCR2, PYCR3, PYDC1,
PYDC2, PYGB, PYGL, PYGM, PYGO1, PYGO2, PYHIN1, PYM1, PYROXD1, PYROXD2, PYURF, PYY, PZP, QARS1, QDPR, QKI, QNG1, QPCT, QPCTL, QPRT, QRFP, QRICH1, QRICH2, QRSL1, QSER1,
QSOX1, QSOX2, QTGAL, QTMAN, QTRT1, QTRT2, R3HCC1, R3HCC1L, R3HDM1, R3HDM2, R3HDM4, RAB10, RAB11A, RAB11B, RAB11FIP1, RAB11FIP2, RAB11FIP3, RAB11FIP4, RAB11FIP5, RAB12, RAB13, RAB14, RAB15, RAB17, RAB18,
RAB19, RAB1A, RAB1B, RAB20, RAB21, RAB22A, RAB23, RAB24, RAB25, RAB26, RAB27A, RAB27B, RAB28, RAB29, RAB2A, RAB2B, RAB30, RAB31, RAB32, RAB33A, RAB33B, RAB34, RAB35, RAB36, RAB37,
RAB38, RAB39A, RAB3A, RAB3B, RAB3C, RAB3D, RAB3GAP1, RAB3GAP2, RAB3IL1, RAB3IP, RAB40A, RAB40B, RAB40C, RAB42, RAB43, RAB44, RAB4A, RAB4B, RAB5A, RAB5B, RAB5C, RAB5IF, RAB6A, RAB6B, RAB6D,
RAB7A, RAB7B, RAB8A, RAB8B, RAB9A, RABAC1, RABEP1, RABEP2, RABEPK, RABGAP1, RABGAP1L, RABGEF1, RABGGTA, RABGGTB, RABIF, RABL2A, RABL2B, RABL3, RABL6, RAC1, RAC2, RAC3, RACGAP1, RACK1, RAD1,
RAD17, RAD18, RAD21, RAD21L1, RAD23A, RAD23B, RAD50, RAD51, RAD51AP1, RAD51AP2, RAD51B, RAD51C, RAD51D, RAD52, RAD54B, RAD54L, RAD54L2, RAD9A, RAD9B, RADIL, RADX, RAE1, RAET1E, RAET1G, RAET1L,
RAF1, RAG1, RAG2, RAI1, RAI14, RAI2, RALA, RALB, RALBP1, RALGAPA1, RALGAPA2, RALGAPB, RALGDS, RALGPS1, RALGPS2, RALY, RALYL, RAMAC, RAMP1, RAMP2, RAMP3, RAN, RANBP1, RANBP10, RANBP17,
RANBP2, RANBP3, RANBP3L, RANBP6, RANBP9, RANGAP1, RANGRF, RAP1A, RAP1B, RAP1GAP, RAP1GAP2, RAP1GDS1, RAP2A, RAP2B, RAP2C, RAPGEF1, RAPGEF2, RAPGEF3, RAPGEF4, RAPGEF5, RAPGEF6, RAPGEFL1, RAPH1, RAPSN, RARA,
RARB, RARG, RARRES1, RARRES2, RARS1, RARS2, RASA1, RASA2, RASA3, RASA4, RASAL1, RASAL2, RASAL3, RASD1, RASD2, RASEF, RASGEF1A, RASGEF1B, RASGEF1C, RASGRF1, RASGRF2, RASGRP1, RASGRP2, RASGRP3, RASGRP4,
RASIP1, RASL10A, RASL10B, RASL11A, RASL11B, RASL12, RASSF1, RASSF10, RASSF2, RASSF3, RASSF4, RASSF5, RASSF6, RASSF7, RASSF8, RASSF9, RAVER1, RAVER2, RAX, RB1, RB1CC1, RBAK, RBAK-RBAKDN, RBBP4, RBBP5,
RBBP6, RBBP7, RBBP8, RBBP8NL, RBBP9, RBCK1, RBFA, RBFOX1, RBFOX2, RBFOX3, RBIS, RBKS, RBL1, RBL2, RBM10, RBM11, RBM12, RBM12B, RBM14, RBM15, RBM15B, RBM17, RBM18, RBM19, RBM20,
RBM22, RBM23, RBM24, RBM25, RBM26, RBM27, RBM28, RBM3, RBM33, RBM34, RBM38, RBM39, RBM4, RBM41, RBM42, RBM43, RBM44, RBM45, RBM46, RBM47, RBM48, RBM4B, RBM5, RBM6, RBM7,
RBM8A, RBMS1, RBMS2, RBMS3, RBMX, RBMX2, RBMXL1, RBMXL2, RBP1, RBP2, RBP3, RBP4, RBP5, RBP7, RBPJ, RBPJL, RBPMS, RBPMS2, RBSN, RBX1, RC3H1, RC3H2, RCAN1, RCAN2, RCAN3,
RCBTB1, RCBTB2, RCC1, RCC1L, RCC2, RCCD1, RCE1, RCHY1, RCL1, RCN1, RCN2, RCN3, RCOR1, RCOR2, RCOR3, RCSD1, RCVRN, RD3, RD3L, RDH10, RDH11, RDH12, RDH13, RDH14, RDH5,
RDM1, RDX, REC114, REC8, RECK, RECQL, RECQL4, RECQL5, REDIC1, REELD1, REEP1, REEP2, REEP3, REEP4, REEP5, REEP6, REG4, REL, RELA, RELB, RELCH, RELL1, RELL2, RELN, RELT,
REM1, REM2, REN, RENBP, REP15, REPIN1, REPS1, REPS2, RER1, RERE, RERG, RERGL, RESF1, RESP18, REST, RET, RETN, RETNLB, RETREG1, RETREG2, RETREG3, RETSAT, REV1, REV3L, REX1BD,
REXO1, REXO2, REXO4, REXO5, RFC1, RFC2, RFC3, RFC4, RFC5, RFESD, RFFL, RFK, RFLNA, RFNG, RFPL2, RFPL3, RFPL4B, RFT1, RFTN1, RFTN2, RFWD3, RFX1, RFX2, RFX3, RFX5,
RFX6, RFX7, RFX8, RFXANK, RFXAP, RGCC, RGL1, RGL2, RGL3, RGL4, RGMA, RGMB, RGN, RGP1, RGPD8, RGR, RGS1, RGS10, RGS11, RGS12, RGS13, RGS14, RGS16, RGS17, RGS18,
RGS19, RGS2, RGS20, RGS21, RGS22, RGS3, RGS4, RGS5, RGS6, RGS7, RGS7BP, RGS8, RGS9, RGS9BP, RGSL1, RHAG, RHBDD1, RHBDD2, RHBDD3, RHBDF1, RHBDF2, RHBDL1, RHBDL2, RHBDL3, RHBG,
RHCE, RHCG, RHD, RHEB, RHEBL1, RHEX, RHNO1, RHOA, RHOB, RHOBTB1, RHOBTB2, RHOBTB3, RHOC, RHOD, RHOF, RHOG, RHOH, RHOJ, RHOQ, RHOT1, RHOT2, RHOU, RHOV, RHPN1, RHPN2,
RIBC1, RIBC2, RIC1, RIC3, RIC8A, RIC8B, RICTOR, RIDA, RIF1, RIGI, RIIAD1, RILP, RILPL1, RILPL2, RIMBP2, RIMKLA, RIMKLB, RIMOC1, RIMS1, RIMS2, RIMS3, RIN1, RIN2, RIN3, RING1,
RINL, RINT1, RIOK1, RIOK2, RIOK3, RIOX1, RIOX2, RIPK1, RIPK2, RIPK4, RIPOR1, RIPOR2, RIPOR3, RIPPLY2, RIPPLY3, RIT1, RIT2, RITA1, RLBP1, RLF, RLIG1, RLIM, RLN2, RLN3, RMC1,
RMDN1, RMDN2, RMDN3, RMI1, RMI2, RMND1, RMND5A, RMND5B, RMP64, RNASE1, RNASE10, RNASE11, RNASE12, RNASE2, RNASE3, RNASE4, RNASE6, RNASE7, RNASE8, RNASE9, RNASEH1, RNASEH2A, RNASEH2B, RNASEH2C, RNASEK,
RNASEK-C17orf49, RNASEL, RNASET2, RND1, RND2, RND3, RNF10, RNF103, RNF11, RNF111, RNF112, RNF113A, RNF113B, RNF114, RNF115, RNF121, RNF122, RNF123, RNF125, RNF126, RNF128, RNF13, RNF130, RNF135, RNF138,
RNF139, RNF14, RNF141, RNF144A, RNF144B, RNF145, RNF146, RNF149, RNF150, RNF151, RNF152, RNF157, RNF166, RNF167, RNF168, RNF169, RNF17, RNF170, RNF175, RNF180, RNF181, RNF182, RNF183, RNF185, RNF186,
RNF187, RNF19A, RNF19B, RNF2, RNF20, RNF207, RNF208, RNF212, RNF212B, RNF213, RNF214, RNF215, RNF216, RNF217, RNF220, RNF222, RNF223, RNF224, RNF225, RNF227, RNF24, RNF25, RNF26, RNF31, RNF32,
RNF34, RNF38, RNF39, RNF4, RNF40, RNF41, RNF43, RNF44, RNF5, RNF6, RNF7, RNF8, RNFT1, RNFT2, RNGTT, RNH1, RNLS, RNMT, RNPC3, RNPEP, RNPEPL1, RNPS1, RO60, ROBO1, ROBO2,
ROBO3, ROBO4, ROCK1, ROCK2, ROGDI, ROM1, ROMO1, ROPN1B, ROPN1L, ROR1, ROR2, RORA, RORB, RORC, ROS1, RP1, RP1L1, RP2, RP9, RPA1, RPA2, RPA3, RPA4, RPAIN, RPAP1,
RPAP2, RPAP3, RPE, RPE65, RPEL1, RPF1, RPF2, RPGR, RPGRIP1, RPGRIP1L, RPH3A, RPH3AL, RPIA, RPL10, RPL10A, RPL10L, RPL11, RPL12, RPL13, RPL13A, RPL14, RPL15, RPL17, RPL17-C18orf32, RPL18,
RPL18A, RPL19, RPL21, RPL22, RPL22L1, RPL23, RPL23A, RPL24, RPL26, RPL26L1, RPL27, RPL27A, RPL28, RPL29, RPL3, RPL30, RPL31, RPL32, RPL34, RPL35, RPL35A, RPL36, RPL36A, RPL36A-HNRNPH2, RPL36AL,
RPL37, RPL37A, RPL38, RPL39, RPL39L, RPL3L, RPL4, RPL41, RPL5, RPL6, RPL7, RPL7A, RPL7L1, RPL8, RPL9, RPLP0, RPLP1, RPLP2, RPN1, RPN2, RPP14, RPP21, RPP25, RPP25L, RPP30,
RPP38, RPP40, RPRD1A, RPRD1B, RPRD2, RPRM, RPRML, RPS10, RPS10-NUDT3, RPS11, RPS12, RPS13, RPS14, RPS15, RPS15A, RPS16, RPS17, RPS18, RPS19, RPS19BP1, RPS2, RPS20, RPS21, RPS23, RPS24,
RPS25, RPS26, RPS27, RPS27A, RPS27L, RPS28, RPS29, RPS3, RPS3A, RPS4X, RPS4Y1, RPS5, RPS6, RPS6KA1, RPS6KA2, RPS6KA3, RPS6KA4, RPS6KA5, RPS6KA6, RPS6KB1, RPS6KB2, RPS6KC1, RPS6KL1, RPS7, RPS8,
RPS9, RPSA, RPTOR, RPUSD1, RPUSD2, RPUSD3, RPUSD4, RRAD, RRAGA, RRAGB, RRAGC, RRAGD, RRAS, RRAS2, RRBP1, RREB1, RRH, RRM1, RRM2, RRM2B, RRN3, RRP1, RRP12, RRP15, RRP1B,
RRP36, RRP7A, RRP8, RRP9, RRS1, RS1, RSAD1, RSAD2, RSBN1, RSBN1L, RSF1, RSKR, RSL1D1, RSL24D1, RSPH1, RSPH14, RSPH3, RSPH4A, RSPH6A, RSPH9, RSPO1, RSPO2, RSPO3, RSPO4, RSPRY1,
RSRC1, RSRC2, RSRP1, RSU1, RTBDN, RTCA, RTCB, RTEL1, RTEL1-TNFRSF6B, RTF1, RTF2, RTKN, RTKN2, RTL10, RTL5, RTL6, RTL8A, RTL8B, RTL8C, RTL9, RTN1, RTN2, RTN3, RTN4, RTN4IP1,
RTN4R, RTN4RL1, RTN4RL2, RTP1, RTP3, RTP4, RTP5, RTRAF, RTTN, RUBCN, RUBCNL, RUFY1, RUFY2, RUFY3, RUFY4, RUMY1, RUMY2, RUNDC1, RUNDC3A, RUNDC3B, RUNX1, RUNX1T1, RUNX2, RUNX3, RUSC1,
RUSC2, RUSF1, RUVBL1, RUVBL2, RWDD1, RWDD2A, RWDD2B, RWDD3, RWDD4, RXFP1, RXFP2, RXFP4, RXRA, RXRB, RXRG, RXYLT1, RYBP, RYK, RYR1, RYR2, RYR3, S100A1, S100A10, S100A11, S100A13,
S100A14, S100A16, S100A2, S100A3, S100A4, S100A5, S100A6, S100A7, S100A7P3, S100A9, S100B, S100G, S100P, S100PBP, S100Z, S1PR1, S1PR2, S1PR3, S1PR4, S1PR5, SAA1, SAA2, SAAL1, SAC3D1, SACK1A,
SACK1B, SACK1C, SACK1D, SACK1E, SACK1F, SACK1G, SACK1H, SACM1L, SACS, SAE1, SAFB, SAFB2, SAG, SAGE1, SALL1, SALL2, SALL4, SAMD1, SAMD10, SAMD11, SAMD12, SAMD13, SAMD14, SAMD15, SAMD3,
SAMD4A, SAMD4B, SAMD5, SAMD7, SAMD8, SAMD9, SAMD9L, SAMHD1, SAMM50, SAMSN1, SAMTOR, SANBR, SAP130, SAP18, SAP30, SAP30BP, SAP30L, SAPCD2, SAR1A, SAR1B, SARAF, SARDH, SARM1, SARNP, SARS1,
SARS2, SART1, SART3, SASH1, SASH3, SASS6, SAT1, SAT2, SATB1, SATB2, SATL1, SAV1, SAXO1, SAXO2, SAXO4, SAXO5, SAXO6, SAYSD1, SBDS, SBF1, SBF2, SBK1, SBK2, SBK3, SBNO1,
SBNO2, SBSPON, SC5D, SCAF1, SCAF11, SCAF4, SCAF8, SCAI, SCAMP1, SCAMP2, SCAMP3, SCAMP4, SCAMP5, SCAND1, SCAND3, SCAP, SCAPER, SCARA3, SCARA5, SCARB1, SCARB2, SCARF1, SCARF2, SCCPDH, SCD,
SCD5, SCEL, SCFD1, SCFD2, SCG2, SCG3, SCG5, SCGB1A1, SCGB1C1, SCGB1D1, SCGB1D2, SCGB1D4, SCGB2A1, SCGB2A2, SCGB2B2, SCGB3A1, SCGN, SCHIP1, SCIMP, SCIN, SCLT1, SCLY, SCMH1, SCML1, SCML2,
SCML4, SCN10A, SCN11A, SCN1A, SCN1B, SCN2A, SCN3A, SCN3B, SCN4A, SCN4B, SCN5A, SCN7A, SCN8A, SCN9A, SCNM1, SCNN1A, SCNN1B, SCNN1D, SCNN1G, SCO1, SCO2, SCOC, SCP2, SCPEP1, SCRIB,
SCRN1, SCRN2, SCRN3, SCRT1, SCRT2, SCTR, SCUBE1, SCUBE2, SCUBE3, SCX, SCYL1, SCYL2, SCYL3, SDAD1, SDC1, SDC2, SDC3, SDC4, SDCBP, SDCBP2, SDCCAG8, SDE2, SDF2, SDF2L1, SDF4,
SDHA, SDHAF1, SDHAF2, SDHAF3, SDHAF4, SDHB, SDHC, SDHD, SDK1, SDK2, SDR16C5, SDR39U1, SDR42E1, SDR42E2, SDR9C7, SDS, SDSL, SEC11A, SEC11C, SEC13, SEC14L1, SEC14L2, SEC14L4, SEC14L5, SEC16A,
SEC16B, SEC22A, SEC22B, SEC22C, SEC23A, SEC23B, SEC23IP, SEC24A, SEC24B, SEC24C, SEC24D, SEC31A, SEC31B, SEC61A1, SEC61A2, SEC61B, SEC61G, SEC62, SEC63, SECISBP2, SECISBP2L, SECTM1, SEH1L, SEL1L, SEL1L2,
SEL1L3, SELE, SELENBP1, SELENOF, SELENOH, SELENOI, SELENOK, SELENOM, SELENON, SELENOO, SELENOP, SELENOS, SELENOT, SELENOV, SELENOW, SELL, SELP, SELPLG, SEM1, SEMA3A, SEMA3B, SEMA3C, SEMA3D, SEMA3E, SEMA3F,
SEMA3G, SEMA4A, SEMA4B, SEMA4C, SEMA4D, SEMA4F, SEMA4G, SEMA5A, SEMA5B, SEMA6A, SEMA6B, SEMA6C, SEMA6D, SEMA7A, SEMG1, SEMG2, SENP1, SENP2, SENP3, SENP3-EIF4A1, SENP5, SENP6, SENP7, SENP8, SEPHS1,
SEPSECS, SEPTIN1, SEPTIN10, SEPTIN11, SEPTIN12, SEPTIN2, SEPTIN3, SEPTIN4, SEPTIN5, SEPTIN6, SEPTIN7, SEPTIN8, SEPTIN9, SERAC1, SERBP1, SERF2, SERGEF, SERHL2, SERINC1, SERINC2, SERINC3, SERINC4, SERINC5, SERP1, SERP2,
SERPINA12, SERPINA3, SERPINA5, SERPINB1, SERPINB10, SERPINB11, SERPINB13, SERPINB2, SERPINB5, SERPINB6, SERPINB7, SERPINB8, SERPINB9, SERPINC1, SERPIND1, SERPINE1, SERPINE2, SERPINE3, SERPINF1, SERPING1, SERPINH1, SERPINI1, SERPINI2, SERTAD1, SERTAD2,
SERTAD3, SERTAD4, SERTM1, SERTM2, SESN1, SESN2, SESN3, SESTD1, SET, SETBP1, SETD1A, SETD1B, SETD2, SETD3, SETD4, SETD5, SETD6, SETD7, SETD9, SETDB1, SETDB2, SETMAR, SETSIP, SETX, SEZ6,
SEZ6L, SEZ6L2, SF1, SF3A1, SF3A2, SF3A3, SF3B1, SF3B2, SF3B3, SF3B4, SF3B5, SF3B6, SFI1, SFMBT1, SFMBT2, SFN, SFPQ, SFR1, SFRP1, SFRP2, SFRP4, SFRP5, SFSWAP, SFT2D1, SFT2D2,
SFT2D3, SFTA2, SFTA3, SFTPA1, SFTPA2, SFTPB, SFTPC, SFXN1, SFXN2, SFXN3, SFXN4, SFXN5, SGCA, SGCB, SGCD, SGCE, SGCG, SGCZ, SGF29, SGIP1, SGK1, SGK2, SGK3, SGMS1, SGMS2,
SGO1, SGO2, SGPL1, SGPP1, SGPP2, SGSH, SGSM1, SGSM2, SGSM3, SGTA, SGTB, SH2B1, SH2B2, SH2B3, SH2D1A, SH2D1B, SH2D2A, SH2D3A, SH2D3C, SH2D4A, SH2D4B, SH2D5, SH2D6, SH2D7, SH3BGR,
SH3BGRL, SH3BGRL2, SH3BGRL3, SH3BP1, SH3BP2, SH3BP4, SH3BP5, SH3BP5L, SH3D19, SH3GL1, SH3GL2, SH3GL3, SH3GLB1, SH3GLB2, SH3KBP1, SH3PXD2A, SH3PXD2B, SH3RF1, SH3RF2, SH3RF3, SH3TC1, SH3TC2, SH3YL1, SHANK1, SHANK2,
SHANK3, SHARPIN, SHB, SHBG, SHC1, SHC2, SHC3, SHC4, SHCBP1, SHCBP1L, SHD, SHE, SHF, SHFL, SHH, SHISA2, SHISA3, SHISA4, SHISA5, SHISA7, SHISA8, SHISA9, SHISAL2A, SHISAL2B, SHKBP1,
SHLD1, SHLD2, SHLD3, SHMT1, SHMT2, SHOC1, SHOC2, SHOX, SHOX2, SHPK, SHPRH, SHQ1, SHROOM1, SHROOM2, SHROOM3, SHROOM4, SHTN1, SI, SIAE, SIAH1, SIAH2, SIAH3, SIDT1, SIDT2, SIGIRR,
SIGLEC10, SIGLEC12, SIGLEC14, SIGLEC15, SIGLEC5, SIGLEC6, SIGLEC7, SIGLEC8, SIGLEC9, SIGLECL1, SIGMAR1, SIK1, SIK2, SIK3, SIKE1, SIL1, SIM1, SIM2, SIMC1, SIN3A, SIN3B, SINHCAF, SIPA1, SIPA1L1, SIPA1L2,
SIPA1L3, SIRAL1, SIRAL2, SIRPA, SIRPB1, SIRPB2, SIRPG, SIRT1, SIRT2, SIRT3, SIRT4, SIRT5, SIRT6, SIRT7, SIT1, SIVA1, SIX1, SIX2, SIX3, SIX4, SIX5, SIX6, SKA1, SKA2, SKA3,
SKAP1, SKAP2, SKI, SKIC2, SKIC3, SKIC8, SKIDA1, SKIL, SKOR1, SKOR2, SKP1, SKP2, SLA, SLA2, SLAIN1, SLAIN2, SLAMF1, SLAMF6, SLAMF7, SLAMF8, SLAMF9, SLBP, SLC10A1, SLC10A2, SLC10A3,
SLC10A4, SLC10A6, SLC10A7, SLC11A1, SLC11A2, SLC12A1, SLC12A2, SLC12A3, SLC12A4, SLC12A5, SLC12A6, SLC12A7, SLC12A8, SLC12A9, SLC13A1, SLC13A2, SLC13A3, SLC13A4, SLC13A5, SLC14A1, SLC14A2, SLC15A1, SLC15A2, SLC15A3, SLC15A4,
SLC16A1, SLC16A10, SLC16A11, SLC16A12, SLC16A13, SLC16A14, SLC16A2, SLC16A3, SLC16A4, SLC16A5, SLC16A6, SLC16A7, SLC16A9, SLC17A2, SLC17A3, SLC17A4, SLC17A5, SLC17A6, SLC17A7, SLC17A8, SLC17A9, SLC18A1, SLC18A2, SLC18A3, SLC18B1,
SLC19A1, SLC19A2, SLC19A3, SLC19A4P, SLC1A1, SLC1A2, SLC1A3, SLC1A4, SLC1A5, SLC1A6, SLC1A7, SLC20A1, SLC20A2, SLC22A1, SLC22A10, SLC22A11, SLC22A13, SLC22A14, SLC22A15, SLC22A16, SLC22A2, SLC22A23, SLC22A24, SLC22A25, SLC22A3,
SLC22A4, SLC22A5, SLC22A6, SLC22A7, SLC22A8, SLC23A1, SLC23A2, SLC23A3, SLC24A1, SLC24A2, SLC24A3, SLC24A4, SLC24A5, SLC25A1, SLC25A10, SLC25A11, SLC25A12, SLC25A13, SLC25A14, SLC25A15, SLC25A16, SLC25A17, SLC25A18, SLC25A19, SLC25A2,
SLC25A20, SLC25A21, SLC25A22, SLC25A23, SLC25A24, SLC25A25, SLC25A26, SLC25A27, SLC25A28, SLC25A29, SLC25A3, SLC25A30, SLC25A31, SLC25A32, SLC25A33, SLC25A35, SLC25A36, SLC25A37, SLC25A38, SLC25A39, SLC25A4, SLC25A40, SLC25A41, SLC25A42, SLC25A43,
SLC25A44, SLC25A45, SLC25A46, SLC25A48, SLC25A5, SLC25A51, SLC25A52, SLC25A53, SLC25A6, SLC26A1, SLC26A10P, SLC26A11, SLC26A2, SLC26A3, SLC26A4, SLC26A5, SLC26A6, SLC26A7, SLC26A8, SLC26A9, SLC27A1, SLC27A2, SLC27A3, SLC27A4, SLC27A5,
SLC27A6, SLC28A1, SLC28A2, SLC28A3, SLC29A1, SLC29A2, SLC29A3, SLC2A1, SLC2A10, SLC2A11, SLC2A12, SLC2A13, SLC2A14, SLC2A2, SLC2A3, SLC2A4, SLC2A4RG, SLC2A5, SLC2A6, SLC2A7, SLC2A8, SLC2A9, SLC30A1, SLC30A10, SLC30A2,
SLC30A3, SLC30A4, SLC30A5, SLC30A6, SLC30A7, SLC30A8, SLC30A9, SLC31A1, SLC31A2, SLC32A1, SLC33A1, SLC33A2, SLC34A1, SLC34A2, SLC34A3, SLC35A1, SLC35A2, SLC35A3, SLC35A4, SLC35A5, SLC35B1, SLC35B2, SLC35B3, SLC35B4, SLC35C1,
SLC35D1, SLC35D2, SLC35D3, SLC35D4, SLC35E1, SLC35E2A, SLC35E2B, SLC35E3, SLC35E4, SLC35F1, SLC35F2, SLC35F3, SLC35F5, SLC35F6, SLC35G1, SLC35G2, SLC35G3, SLC35G4, SLC35G6, SLC35H1, SLC36A1, SLC36A2, SLC36A4, SLC37A1, SLC37A2,
SLC37A3, SLC37A4, SLC38A1, SLC38A10, SLC38A11, SLC38A12, SLC38A2, SLC38A3, SLC38A4, SLC38A5, SLC38A6, SLC38A7, SLC38A8, SLC38A9, SLC39A1, SLC39A10, SLC39A11, SLC39A12, SLC39A13, SLC39A14, SLC39A2, SLC39A3, SLC39A4, SLC39A5, SLC39A6,
SLC39A7, SLC39A8, SLC39A9, SLC3A1, SLC3A2, SLC40A1, SLC41A1, SLC41A2, SLC41A3, SLC43A1, SLC43A2, SLC43A3, SLC44A1, SLC44A2, SLC44A3, SLC44A4, SLC44A5, SLC45A1, SLC45A2, SLC45A3, SLC45A4, SLC46A1, SLC46A2, SLC46A3, SLC47A1,
SLC47A2, SLC48A1, SLC49A3, SLC49A4, SLC4A1, SLC4A10, SLC4A11, SLC4A1AP, SLC4A2, SLC4A3, SLC4A4, SLC4A5, SLC4A7, SLC4A8, SLC4A9, SLC50A1, SLC51A, SLC51B, SLC52A2, SLC52A3, SLC5A1, SLC5A10, SLC5A11, SLC5A12, SLC5A2,
SLC5A3, SLC5A5, SLC5A6, SLC5A7, SLC5A8, SLC5A9, SLC60A1, SLC60A2, SLC61A1, SLC66A1, SLC66A1LP, SLC66A2, SLC66A3, SLC67A1, SLC67A2, SLC68A1, SLC6A1, SLC6A11, SLC6A12, SLC6A13, SLC6A14, SLC6A15, SLC6A17, SLC6A18, SLC6A19,
SLC6A2, SLC6A20, SLC6A3, SLC6A4, SLC6A5, SLC6A6, SLC6A8, SLC6A9, SLC71A1, SLC71A2, SLC71A3P, SLC75A1, SLC7A1, SLC7A10, SLC7A11, SLC7A13, SLC7A14, SLC7A2, SLC7A3, SLC7A5, SLC7A6, SLC7A6OS, SLC7A7, SLC7A8, SLC8A1,
SLC8A3, SLC8B1, SLC9A1, SLC9A2, SLC9A3, SLC9A4, SLC9A5, SLC9A6, SLC9A7, SLC9A8, SLC9A9, SLC9B1, SLC9B2, SLC9C2, SLC9D1, SLCO1A2, SLCO1B3, SLCO1B7, SLCO1C1, SLCO2A1, SLCO2B1, SLCO3A1, SLCO4A1, SLCO4C1, SLCO5A1,
SLCO6A1, SLF1, SLF2, SLFN11, SLFN12, SLFN12L, SLFN13, SLFN14, SLFN5, SLFNL1, SLIRP, SLIRP-OT1, SLIT1, SLIT2, SLIT3, SLITRK1, SLITRK3, SLITRK5, SLITRK6, SLK, SLMAP, SLN, SLPI, SLTM, SLU7,
SLURP1, SLURP2, SLX4, SLX4IP, SLX9, SMAD1, SMAD2, SMAD3, SMAD4, SMAD5, SMAD6, SMAD7, SMAD9, SMAGP, SMAP1, SMAP2, SMARCA1, SMARCA2, SMARCA4, SMARCA5, SMARCAD1, SMARCAL1, SMARCB1, SMARCC1, SMARCC2,
SMARCD1, SMARCD2, SMARCD3, SMARCE1, SMC1A, SMC2, SMC3, SMC4, SMC5, SMC6, SMCHD1, SMCO1, SMCO2, SMCO4, SMCR8, SMDT1, SMG1, SMG5, SMG6, SMG7, SMG8, SMG9, SMIM1, SMIM10, SMIM10L1,
SMIM10L2A, SMIM10L2B, SMIM11, SMIM11B, SMIM12, SMIM13, SMIM14, SMIM15, SMIM18, SMIM19, SMIM2, SMIM20, SMIM22, SMIM24, SMIM26, SMIM28, SMIM29, SMIM3, SMIM30, SMIM31, SMIM32, SMIM35, SMIM36, SMIM39, SMIM43,
SMIM5, SMIM7, SMIM8, SMIM9, SMKR1, SMNDC1, SMO, SMOC1, SMOC2, SMOX, SMPD1, SMPD2, SMPD3, SMPD4, SMPDL3A, SMPDL3B, SMR3B, SMS, SMTN, SMTNL2, SMU1, SMUG1, SMURF1, SMURF2, SMYD1,
SMYD2, SMYD3, SMYD4, SMYD5, SNAI1, SNAI2, SNAI3, SNAP23, SNAP25, SNAP29, SNAP47, SNAP91, SNAPC1, SNAPC2, SNAPC3, SNAPC4, SNAPC5, SNAPIN, SNCA, SNCAIP, SNCB, SNCG, SND1, SNED1, SNF8,
SNIP1, SNN, SNORC, SNPH, SNRK, SNRNP200, SNRNP25, SNRNP27, SNRNP35, SNRNP40, SNRNP48, SNRNP70, SNRPA, SNRPA1, SNRPB, SNRPB2, SNRPC, SNRPD1, SNRPD2, SNRPD3, SNRPE, SNRPF, SNRPG, SNRPN, SNTA1,
SNTB1, SNTB2, SNTG1, SNTG2, SNU13, SNUPN, SNURF, SNW1, SNX1, SNX10, SNX11, SNX12, SNX13, SNX14, SNX15, SNX16, SNX17, SNX18, SNX19, SNX2, SNX20, SNX21, SNX22, SNX24, SNX25,
SNX27, SNX29, SNX3, SNX30, SNX31, SNX32, SNX33, SNX4, SNX5, SNX6, SNX7, SNX8, SNX9, SOAT1, SOAT2, SOBP, SOCS1, SOCS2, SOCS3, SOCS4, SOCS5, SOCS6, SOCS7, SOD1, SOD2,
SOD3, SOFU1, SOHLH2, SON, SORBS1, SORBS2, SORBS3, SORCS1, SORCS2, SORCS3, SORD, SORL1, SORT1, SOS1, SOS2, SOST, SOSTDC1, SOWAHA, SOWAHB, SOWAHC, SOWAHD, SOX1, SOX10, SOX11, SOX12,
SOX13, SOX14, SOX17, SOX18, SOX2, SOX21, SOX30, SOX4, SOX5, SOX6, SOX7, SOX8, SOX9, SP1, SP100, SP110, SP140, SP140L, SP2, SP3, SP4, SP5, SP6, SP7, SP8,
SP9, SPA17, SPAAR, SPACA1, SPACA3, SPACA5, SPACA6, SPACA7, SPACA9, SPACDR, SPAG1, SPAG16, SPAG17, SPAG4, SPAG5, SPAG6, SPAG7, SPAG8, SPAG9, SPAM1, SPARC, SPARCL1, SPART, SPAST, SPATA1,
SPATA12, SPATA13, SPATA16, SPATA17, SPATA18, SPATA2, SPATA20, SPATA21, SPATA24, SPATA2L, SPATA31E1, SPATA31F1, SPATA31G1, SPATA31H1, SPATA32, SPATA33, SPATA4, SPATA46, SPATA6, SPATA6L, SPATA7, SPATA9, SPATC1, SPATC1L, SPATS1,
SPATS2, SPATS2L, SPC24, SPC25, SPCS1, SPCS2, SPCS3, SPDEF, SPDL1, SPDYA, SPDYC, SPECC1, SPECC1L, SPEF1, SPEF2, SPEG, SPEM2, SPEN, SPESP1, SPG11, SPG21, SPG7, SPHK1, SPHK2, SPI1

Transcription factor: GATA2 (GATA binding protein 2)
